early endosome (GO:0005769)
Saccharomyces cerevisiae, YeastEnrichr library GO Cellular Component 2018

Set type: genes annotated to a Gene Ontology cellular component

Genes (12):
- ALY1 (Aly1p)
- ALY2 (Aly2p)
- ENT1 (epsin)
- GEF1 (Gef1p)
- MON2 (Mon2p)
- NHX1 (bifunctional K:H/Na:H antiporter NHX1)
- SNX4 (Snx4p)
- SWH1 (oxysterol-binding protein related protein SWH1)
- TRS120 (TRAPPII-specific subunit TRS120)
- TRS130 (transport protein particle complex II subunit TRS130)
- VPS21 (Rab family GTPase VPS21)
- YPT53 (Rab family GTPase YPT53)
